TOX4 (TOX high mobility group box family member 4)
Homo sapiens, ChIP-Atlas target genes

Method: ChIP-seq peaks within 1 kb of the transcription start site, averaged over public experiments; at most 1,000 genes are listed

Genes ranked by mean peak score (1000):
MTFR2, SF3B5, CCDC146, SCNM1, LYSMD1, ILF3, SKIC2, NELFE, MEA1, KLHDC3, KLHDC10, NAT10, CYCS, UMAD1, SARNP, ORMDL2, ZNF74, THAP5, DNAJB9, RMND1, DCPH1, DNAJC16, PPP1R12B, CHCHD3, MAP4K1,
EIF3K, FAM86B1, OPA3, ZNF444, INTS4, TMEM191C, CFAP20, FHIP1B, IFT172, SLX1B, SLX1A, BOLA2B, BOLA2, DHX34, PPME1, C2CD3, TOMM7, PHB1, KIFC1, ERCC4, SLC25A32, DCAF13, POT1, MRPS23, MRPL24,
ELOC, NEU1, CDK11A, C1orf74, ADSS2, AKT2, NUP42, SWI5, GOLGA2, FAAP24, CEP89, SELENOH, BOLA2-SMG1P6, CCAR1, SCAMP3, CCT8, RPA2, ZC3H10, PPP1R11, DESI2, TMEM209, TSSC4, GUK1, STAT3, TRMT1L,
SWT1, PNPLA8, LINS1, ASB7, RSPH1, DCLRE1B, AP4B1, OSCAR, NDUFA3, CTU1, CCNT1, TMTC3, CEP290, VTA1, NMBR, CHMP7, TMEM59, NHP2, CDK11B, SPSB3, SF3B6, FAM228B, PCBP2, ULK4, CLP1,
RC3H2, MICOS13, HSD11B1L, WWOX, COX14, MED15, ORC4, MBD5, NUP214, TOMM40, INVS, ERP44, MAP2K7, TRUB2, COQ4, METTL13, RIMOC1, ABHD2, EIF3D, WDR19, PSMD5, MMACHC, CCDC163, TMEM186, PMM2,
TIMM10B, ARFIP2, SYNGR4, VPS26C, CHMP4B, SLC25A19, LTN1, GBA1, CDC6, FAM185A, XAB2, SF1, VIRMA, NFATC2IP, FBXO46, PODNL1, DCAF15, ZFYVE19, DNAJC17, CDK13, CCDC28A, CEP152, SPTY2D1, NUMA1, LRTOMT,
CUTA, PPIL2, SYMPK, FOXA3, FDPS, SIRT2, NFKBIB, TFPT, PRPF31, FBXW7, SPHK2, RPL18, TNFAIP1, IFT20, ELL, SUCO, SDHB, ICE1, CDC50A, ATF2, ZNF576, IRGQ, SS18L2, PCNX3, MAP3K11,
RPS11, P2RX6, RALGAPB, ZFYVE1, AURKAIP1, UBR2, H2AZ2, ATP5MC1, CCDC174, VCPIP1, C8orf44-SGK3, AKTIP, PRCC, CYTH2, CSNK1G1, GHITM, LRIF1, ADAMTS10, RNF139, ZNF446, ABCF2, AP3D1, NMT1, DCAKD, EEF1G,
MVB12A, UBXN4, P4HB, NTAN1, AGPAT5, SENP2, MAP3K14, PCM1, CCNH, PHF1, USP36, RBM42, STAU1, TCP1, MRPL18, LAMTOR4, TFB2M, CNST, RPL27, MRPS16, PABPN1, PPP4R3B, OARD1, NFYA, SERP1,
EIF2A, GRWD1, WDR59, UFD1, CDC45, SGTA, KIFAP3, SPRTN, NOLC1, EXOC8, DHDDS, DDX27, HPS5, GTF2H1, RAB5A, EFHB, PRR14, RBSN, OXNAD1, DPH3, BPGM, SLC4A2, CDK5, MVK, QTRT2,
CCDC191, NRBF2, HEXIM2, RTF2, RTL10, GNB1L, BBS9, PRKCSH, ODAD3, TTC13, FEM1A, TCTN3, INTS9, HMBOX1, HACL1, BTD, CDK4, STIL, SCAF11, RAB5B, VPS4B, BCLAF1, ZMAT2, SLC60A2, MEN1,
PRRC2A, CCDC167, CSTF1, AURKA, IARS1, CDC5L, ACAA1, IFT70B, TP53RK, THRAP3, FASTKD1, RALBP1, SAP30BP, RECQL5, TPRKB, GABPA, ATP5PF, OTUD6B, TPCN1, DRC10, GET4, DMWD, DDX41, FDXR, SLC35B4,
PPP2R1A, LZTR1, IPO11, H4C3, AKAP8, NUP153, TMEM208, FBXL9P, RPL23A, COX18, ADAT1, NEURL4, MRPS18B, WBP2, AHCYL2, TTBK2, ZNF862, NUDCD1, HDGFL2, BAG6, HYCC1, CCNT2, TADA1, EFTUD2, DNAAF19,
TXLNG, ZNF189, MRPL50, TUBD1, RPS6KB1, SRP9, AP2S1, CACTIN, RSPRY1, PSME3IP1, KCTD9, CDCA2, RPL18A, PRPF4, CDC26, GNB2, KLHL18, KIF9, KAT6B, NCAPG, TSNAXIP1, SLC30A5, RANBP10, RAB11B, ABT1,
PCF11, ZNF140, PRAME, PANK3, TRAPPC4, RPS25, KIFBP, SRFBP1, CD2BP2, NDUFA2, IK, EFHC1, TEAD2, INTS3, DKKL1, ZNF277, DOCK4, EXOC4, TRIM37, SELENOI, EHBP1, ADGRF3, PRMT5, ETF1, STT3A,
COPB2, AP2A1, VEZT, MFN2, FGD6, CALCOCO1, SERF2, LIAT1, ZSCAN32, ZNF174, RPS19, KIN, ATP5F1C, TBCCD1, DNAJB11, TRAPPC6A, GPSM3, BLOC1S3, ETFDH, C4orf46, MTMR4, EPRS1, SYS1, AMN1, RPS13,
PHPT1, UBE2Q1, CCAR2, PHF12, RABIF, CALR3, C19orf44, TMED4, AHCTF1, MAP3K3, EIF4A3, BRCA1, TIMM50, RPS7, RAB5C, VCP, UBFD1, EARS2, TRMT11, MIA3, NUF2, UCHL5, TIMM44, RO60, SEC22C,
NKTR, LOC100289561, TNKS, LARS1, MZF1, FBXL19, CRKL, XRRA1, SPCS2, C6orf89, TRIM28, PGBD4, NEK2, EMC7, POM121C, MALSU1, H4C8, MCM3, ZNF56P, IFT70A, PARS2, MBD4, IFT122, GART, ATP6V1F,
PGAP2, LSM8, PTPN4, PDAP1, FDXACB1, CFAP68, BUD31, H4C11, DUS3L, DIABLO, ACTL6A, JOSD2, ZCCHC7, SYNRG, TTC1, TPR, POLR2E, ODR4, PSMC4, HMGCS1, SNRPC, PPP6R1, MRPL53, ING4, SNRNP70,
RFWD3, ACAP2, SSBP1, SPRING1, RNFT2, TRAF7, VMP1, PTRH2, NACA, HBP1, CCDC15, NUP155, RPL37, ESCO1, ATG5, ATG7, TMED1, SLC2A8, ATP5PO, WDFY2, SUGP1, NDUFS3, MAU2, KBTBD4, SBDS,
RPS15A, RSPH14, TSLIG3A, HSPA1B, ZNF143, PPP1R37, ABCF3, ZNF57, WHR1, DXO, NOL11, UBP1, ZFAND2A, RIC8A, BET1L, RELL1, MLH1, EPM2AIP1, UQCC4, ERCC5, UTP6, SAMHD1, PA2G4, GORASP2, ZSWIM9,
TBCE, LIG1, SKP2, LMBRD2, CLPTM1, DNAJA3, CDIPT, PEX16, RWDD1, ZNF286A, TUFM, SNX17, SH2B1, EIF2B4, MRPL17, STARD3NL, PAAF1, EIF2B3, COA4, ZC3H4, TAOK2, RACGAP1, ZBTB9, FAM149B1, ECD,
GTF2H4, THAP12, GVQW3, GTF2H3, EIF2B1, THUMPD1, ZBTB37, FAM86B2, TTF2, YJU2B, NEMP1, DYNC2I1, AIRIM, C7orf25, MSH5, UBXN6, POMZP3, TMEM91, B9D2, ITPR1, HINFP, C5orf15, LDHA, MRTFA, ATP6V1G1,
SAFB2, SAFB, HAX1, TMEM94, ATP5MC2, DYRK1A, MRPL55, CRTC2, ZC3H15, TRMO, MARS1, ARHGAP9, FBH1, POC5, BTRC, B3GALNT2, USP32, TRIP4, MTMR14, MRPS33, TSEN2, SDHD, SAMTOR, TBP, PSMB1,
H4C12, SF3B2, MRPL2, KLC4, SERTAD3, SCAF1, METTL25B, RAB6A, ISG20L2, HINT3, VPS29, RAD9B, PDSS2, SEC24C, PAFAH2, CDK12, DAXX, TMUB2, THOC6, HCFC1R1, ZNG1F, ZNG1E, ZNG1C, AOPEP, PPP1R12C,
AGFG2, PLD3, CDK7, C19orf47, TDG, SNRPA, ACTMAP, SLC35A4, MAN1B1, GRPEL2, APBB3, RER1, MORN1, MAML1, LAMTOR5, ZNRD2, USP8, HSPA13, RAD23A, TIPRL, NUTM2E, RAB36, ZMPSTE24, TSNAX, PNKD,
AAMP, PIGA, EIF1, SPATA24, PAF1, GAN, LRCH4, FBXO24, CNEP1R1, METTL8, DCAF17, DYNC2I2, APH1A, PRMT3, MAMSTR, SRSF4, ARL2BP, SERPINI1, PDCD10, CDC25C, TFE3, PRRC2B, POLA1, RPGRIP1L, MMUT,
FTO, CENPQ, UBAP2L, TYW1, LTAP1, TFB1M, LUC7L2, PDXDC1, DNAJC28, TSLIG2, PPP5C, POLR2J3, EMSY, COQ8A, POLK, DDX49, COPE, CERT1, HNRNPA3, C19orf53, MEGF8, PIN1, SAC3D1, TOGARAM1, KLHL28,
IFNAR1, RAB5IF, CEP162, ZGRF1, MICOS10-NBL1, MICOS10, LARP7, NAPA, RAD52, PRKRIP1, TAF1D, CC2D1B, BKGD, ZNF668, ZNF646, NUCKS1, MTPN, LUZP6, DMAC2, RRM1, RPL13A, HMGCR, CKS2, C14orf119, ASNSD1,
ASDURF, ACIN1, USP20, C9orf78, SND1, NRDC, NPAT, ATM, TIGD4, ARFIP1, RANBP3, GTF2IRD2B, DNAJB12, YIPF5, STAT2, KCTD16, GOLGA5, OCIAD1, KDM8, ZNF169, ATP9B, TRMT2A, RANBP1, IFRD2, RAPGEF6,
NFYC, XRCC1, PINLYP, ATF7-NPFF, ATF7, WASHC5, NSMCE2, SART1, UVSSA, TPD52L2, CHERP, TMEM258, FEN1, PAK1IP1, C6orf52, ELP6, SNRPE, ELOF1, BOD1, AAAS, WBP1L, HAT1, SLC71A2, LSM2, FAM32A,
XPC, PPP1R35, LSM3, ZCCHC8, AP1M1, BLOC1S5, PTPN23, MRPL54, APBA3, MRPL40, HIRA, VPS33A, SRRT, SEPSECS, MSANTD4, PRMT2, AP2M1, PAXBP1, ZNF451, PAGR1, ZNF304, BCAS2, MICU1, GNA12, SDF2L1,
NT5C3A, G3BP1, RPSA, SCAMP4, KIF3A, ADAT3, TP53BP1, PLTP, B3GAT3, RPS5, LONP1, ING3, FAM220A, ESYT1, CATSPERD, ZNF473, VRK3, NBPF1, THAP7, PMS2, PGK1, MPC1, AIMP2, INTS7, EDEM2,
DTL, ARF4, MSL2, BANP, ZNF548, ZC3H3, TECR, PRKN, PARD6B, PACRG, KHDC4, DNAJB1, TYK2, EIF4B, EIF2AK3, TMEM115, MRPS14, MRPL27, KNTC1, GPANK1, EME1, CSNK2B, TBC1D25, ZNF184, UBE2T,
SIKE1, NOL6, GM2A, SETD5, SCN9A, PPP2R5A, LAS1L, EIF2S2, DCP1B, PEF1, GPBP1, DNAJC14, SLC35B1, ANKRD16, ZBTB3, ARPP19, SF3A3, RALY, FBRS, STYXL1, CYB5B, ABI1, TMEM38A, SMIM7, E4F1,
TMEM248, SCYL3, EXOC1, AFTPH, NIP7, COG8, TBC1D23, XRCC4, TMEM167A, SDR39U1, ADI1, MED20, HIBCH, BYSL, RAD18, PDIA4, CWC25, GOLGA3, PSMD10, EXO1, ATG4A, TYW1B, COMMD9, YIPF3, RPLP2,
PTRHD1, POLR1C, CENPO, MTRF1L, RPIA, PSMB10, ZNF225, STX4, RPL15, NKIRAS1, TOR1A, NCBP2AS2, NCBP2, MXD1, IPO13, RPL22, HIKESHI, SPTLC1, CIAO3, ZNF687, FZR1, UBE2O, AANAT, KPTN, MAPK14,
DDX23, PPP2CA, DACT3, CDK5RAP3, SPATA2, RAB1B, FBXO48, APLF, SDHAF3, FICD, UVRAG, MIB2, TCF19, NOL7, CCHCR1, ABCF1, CFAP410, PTBP1, SPTLC2, SLC25A11, RNF167, EVI5L, COX6A1, CREB3L2, MRPS28,
GTPBP10, ATP5MF-PTCD1, ATP5MF, KBTBD6, CCDC90B, ZNF165, RPS3A, ZMYM6, TIMM17A, METTL15, KIF18A, ZNF574, PPOX, CTNNBL1, TUBE1, RTN4, FAM229B, USP42, TARBP2, SLC39A7, SENP8, RXRB, MYO9A, WDR43, SKAP2,
RAD54L, MCCC1, TDP2, ACOT13, PSMD3, CCDC77, ZNF595, ZNF324, SYCE2, NXF1, FAF1, USP16, SRRM2, PRC1, ADK, WDR62, THAP8, ENOX2, BCKDHB, ZBTB45, RPS6KB2, PSMD8, FAM193A, ZNHIT2, DNAJC27
